# heterotrimeric G-protein complex

Organism: Canis lupus familiaris
Source: Gene Ontology annotations
Aspect: cellular component
Evidence codes: IBA biological aspect of ancestor; IEA electronic annotation

Any of a family of heterotrimeric GTP-binding and hydrolyzing proteins; they belong to a superfamily of GTPases that includes monomeric proteins such as EF-Tu and RAS. Heterotrimeric G-proteins consist of three subunits; the alpha subunit contains the guanine nucleotide binding site and possesses GTPase activity; the beta and gamma subunits are tightly associated and function as a beta-gamma heterodimer; extrinsic plasma membrane proteins (cytoplasmic face) that function as a complex to transduce signals from G protein-coupled receptors to an effector protein.

Genes annotated directly: part of, IEA (5):
GNG4, GPR88, GNAO1, GNAT1, GNAL

Genes annotated directly: part of, IBA; IEA (17):
GNA12, GNAS, GNAZ, GNB4, GNAT3, GNA15, GNA13, GNAQ, GNA11, GNB1, GNAI3, GNAI2, GNB3, GNB2, GNAI1, GNAT2, GNA14

Genes annotated directly: part of, IEA; IBA (12):
- A0A8I3QD34
- GNG14 (G protein subunit gamma 14)
- GNG8 (G protein subunit gamma 8)
- GNG11 (G protein subunit gamma 11)
- GNG13 (G protein subunit gamma 13)
- GNGT2 (G protein subunit gamma transducin 2)
- A0A8I3RYN2
- A0A8I3PWP4
- GNG3 (G protein subunit gamma 3)
- GNG2 (G protein subunit gamma 2)
- LOC119877015 (guanine nucleotide-binding protein G(I)/G(S)/G(O) subunit gamma-10)
- GNGT1 (G protein subunit gamma transducin 1)

Identifier: GO:0005834
Parent terms: is a plasma membrane protein complex; is a GTPase complex; part of extrinsic component of cytoplasmic side of plasma membrane
